Organism: Homo sapiens
Source: Harmonizome dataset COMPARTMENTS Curated Protein Localization Evidence Scores (part 3 of 3)
Set type: cellular component
Association: protein-cellular component associations by integrating evidence from manual literature curation
Measurement: association by literature curation

Genes, continued:
LARS2, SHC2, GJB1, GJB2, PSMC1, PSMC2, PSMC3, PSMC4, PSMC6, CDKN2B, CDKN2D, EDEM3, EDEM1, PHB2, AGTPBP1, NME2, TIAM1, TIAM2, ATG12, ATG13, GLCE, GSTM1, GSTM2, GSTM3, GSTM4,
GSTM5, COLGALT2, TPST2, DUSP10, PKMYT1, PTGR3, PDZD2, SGPP1, MED7, UST, PACS1, PACS2, RNF168, MRPL55, MRPL52, FDX1, PPP1R1B, ATXN3, LASP1, MICALL2, EBAG9, RNPS1, MYBPC3, MYBPC2, MYBPC1,
SPRY4, SLIRP, NOD1, NOD2, CCNB2, CCNB1, GBF1, PCBD1, MDH1, CASP2, DOLPP1, AKT2, AKT3, UPB1, NCF2, UNC13B, DEGS2, CNTNAP2, BLZF1, GLYAT, IRAK2, IRAK1, IRAK4, SERPINE1, SERPINE2,
PDLIM5, ZDHHC1, ZDHHC2, ZDHHC4, ZDHHC6, ZDHHC9, ZDHHC8, CAPNS1, KPNB1, HGS, HGF, HGD, ELMO1, TIRAP, WNT3A, RAB12, RAB1B, TNNI1, LSM7, LSM1, LSM2, SLC35G2, COX20, SEC23A, URM1,
GAK, UGP2, NDST1, NDST2, SLMAP, NBEA, SYDE2, SYDE1, GLUD2, UGT1A8, UGT1A9, UGT1A4, UGT1A7, UGT1A3, MCEE, CD163, ADIPOQ, MUC2, MUC1, MUC6, ADRB2, ENOPH1, CXXC4, DDX41, PGAM2,
FABP1, AKR1C4, BTD, PRELP, CAMP, CROCC, SCGB3A2, TXNDC8, CD207, XDH, UMPS, PPBP, PLIN5, ARPC1A, PTGES, ADK, AKR1C3, KALRN, MOCS1, ATP5MJ, ERG28, RHOQ, CD14, RHOF, HEATR1,
FCGR1BP, FCGR1A, IKBKE, IMPA1, IMPA2, PLAGL1, RFK, EPAS1, ADHFE1, H1-0, KNG1, ACTG1, ACTG2, SNORA29, PASK, GLYR1, QARS, CEP63, LCLAT1, ARFGAP2, BMF, NPM1, PEMT, PPP3R1, SCG5,
SCG3, SQOR, GIP, GPR162, COLEC12, PAICS, VTA1, AKAP13, AKAP10, TNRC6C, TNRC6B, DEPDC1B, ARHGEF7, ARHGEF4, ARHGEF3, ARHGEF1, FGD5, FGD4, FGD6, FGD1, FGD3, FGD2, CARD17P, EQTN, NEXN,
MAPRE3, ENAH, YARS1, LAX1, ECT2, STAM2, ARID3A, AKT1S1, PLEC, PLEK, BTN3A3, YTHDC2, GRHL1, GCLC, SEC23IP, PKDCC, CSRP3, RAP1GDS1, ALB, ARAP3, ARAP2, CYB5R1, BCAR1, DEFB103B, DEFB103A,
SOX4, TGOLN2, CRTC1, MALL, CD4, CD9, COL20A1, RYR3, GOLGA1, GOLGA7, ENPP3, DNM3, DNM2, SACM1L, TIMM22, SLC33A1, LDHD, LDHA, LDHB, CFL2, PLEKHG2, PLEKHG5, CAMK4, COL7A1, LAPTM5,
COL4A6, COL4A5, COL4A4, COL4A3, COL4A2, COL4A1, HIBCH, MCF2L, ATP6V0E1, ATP6V0E2, GGCX, LHCGR, GJA1, QPRT, FAM32A, CADPS, TARS1, PSMA6, HABP4, CISD1, MTRF1L, SRM, EIF2AK4, PLAUR, PIGF,
PIGL, PIGM, PIGN, PIGO, PIGQ, PIGW, PIGX, COL19A1, TALDO1, AKAP5, AKAP1, TUBE1, CETN3, PCLO, UCK1, UCK2, DNAJC6, DNAJC3, SORT1, GOSR1, ATP6V1B1, GUK1, ACR, ME1, TAOK1,
ARHGDIG, ARHGDIB, ARHGDIA, TOP1MT, CES1, CES2, SHC1, SHC3, FPR1, CDC16, IMMP1L, CYP26C1, VPS45, PPP1R15A, BLMH, ST8SIA3, GBE1, GASK1B, CPED1, AAK1, ZDHHC15, ZDHHC14, ZDHHC11, ZDHHC13, ZDHHC12,
PRKAG1, PRKAG3, PRKAG2, ZDHHC19, ZDHHC18, NCAN, ESPL1, PTEN, ELAVL1, SULT4A1, HINT2, HINT3, OR2A4, PTTG1, COL10A1, E2F3, EEF2, RLBP1, HDC, ARFGAP1, GPR161, MTHFD1, RALGDS, TRIO, TXLNG,
RAB4B, ACOT6, ACOT2, ACOT1, SECTM1, NARS1, GSPT2, TOLLIP, PPP2R5D, PPP2R5B, NAMPT, CAPN10, SLC35D2, COX7B, COX7C, AFDN, SYNJ1, SYNJ2, OAS1, OAS3, OASL, CDC6, TMEM98, ACHE, GDA,
IFIT1, ISG15, MAP1LC3C, CENPS, DYNC2I2, EIF4A3, EIF4A2, TLE1, TNFSF13B, SLC25A16, SLC25A14, DEFB1, COX6B1, STAM, VEGFD, IRF3, IRF2, IRF1, IRF7, IRF6, IRF5, IRF4, IRF9, IRF8, ITK,
PYDC1, RAB15, CHODL, WASL, RHOBTB2, RHOBTB1, CYP2F1, GCAT, DSG1, GAPDHS, AGL, AGK, COL11A2P1, COL1A1, NPHP4, CTH, CD44, FAR2, PAK4, PAK1, ARGLU1, GAS2, GAS6, WASHC2A, GKAP1,
CHPF2, FYB1, FYN, COL6A3, CKB, CKM, CUL5, CUL1, CUL2, ARHGAP8, ARHGAP9, ARHGAP4, ARHGAP5, ARHGAP6, ARHGAP1, MRPL1, CD79B, CD79A, IDO1, UROC1, POLR2E, POLR2F, POLR2L, POLR2H, POLR2K,
CTU1, TAB3, TAB2, TAB1, EEF2K, MIB1, CXCL14, LRIT1, UACA, MEX3D, BTRC, MTMR7, MTMR6, MTMR4, MTMR3, MTMR1, SACS, TACSTD2, FARP2, FARP1, DEPDC7, CDK5, CDK6, PRKCH, PRKCB,
PRKCG, PRKCQ, PHLPP2, PPIL2, CCDC91, SETDB1, SYK, NINL, PHKA1, PHKA2, FAM162A, DTX4, SAT1, DTX1, CENPC, CENPA, PI4K2B, CENPP, BRSK1, TLR8, TLR9, UBXN4, UBXN7, UBXN1, SSBP1,
HBQ1, COL23A1, FBXW11, GZMB, MYH11, PIK3AP1, PGD, PDE1C, PDE1B, PDE1A, GHRHR, MAPDA, RANBP2, TSPO, SSNA1, SLC9A1, SLC9A8, PLCB1, PLCB2, PLCB3, PLCB4, MSMO1, A2M, TMEM38A, TMEM38B,
FAH, CCS, GUCY1A1, PCBP2, LZTS1, TLCD3B, COP1, RARS2, HEBP2, L2HGDH, TIMM13, BPHL, MARS1, TAF8, CNOT8, CNOT3, CNOT2, CNOT7, CNOT6, EAPP, IRAG1, DTYMK, PIWIL4, PIWIL2, PIWIL1,
DVL1, CRACR2A, PSME4, PSME2, PSME3, PSME1, GRHPR, NARS2, NUP42, GMPR, GMPS, EXOC3L1, CDS1, CDS2, CDKN2C, CDKN2A, CRIPAK, THG1L, GSS, CASP10, CACNG2, ATP2B3, ATP2B4, CACNG4, XRN1,
AASDHPPT, NFATC3, POLD3, DLC1, ID2, ID1, OPLAH, ORC1, NR0B1, RRBP1, BAK1, PIK3CB, BARX2, SH2B2, SH2B3, SH2B1, TSPO2, PCK1, PPOX, NLK, DISP3, METAP1D, ELOB, ELOC, ST3GAL2,
ST3GAL6, WIPF3, WIPF2, WIPF1, PPM1B, PPM1A, PPM1L, PPM1K, CHEK1, PLD4, CYP2S1, ADI1, SH3D19, AP3B2, CD320, NFKBIA, BLNK, SOCS1, SOCS3, SOCS2, PPP2CB, PTN, ABHD10, PTS, ARPC3,
ARPC2, ARPC5, HIVEP1, PGRMC1, POLR1G, ARHGAP17, STARD8, ARHGAP15, ARHGAP12, ARHGAP10, ARHGAP18, ARHGAP19, TRIP11, MGLL, MSH6, MUC3A, COPA, COPE, HAL, MOCOS, PNPLA3, PHTF2, DAD1, TMEM117, SLC35A3,
BEST1, TNPO1, FDX2, HCFC1, ASZ1, PDPK1, NCAPD2, SOAT1, SRGAP1, SRGAP3, SRGAP2, SMC3, SMC2, SMCP, GYG1, GYG2, CSF1, TXNRD1, UBE2E1, MCM3, AIM2, TUBA4A, FIBP, PCCB, PCCA,
CARMIL1, SIVA1, KIFAP3, SYT13, SYT11, ATP6V1G2, MVB12B, MVB12A, COL13A1, AIMP2, AIMP1, GPX1, ANAPC11, ANAPC10, SPC25, SPC24, METAP1, METAP2, OSTC, MRAP2, MRPS35, TBC1D1, MRPS31, SNUPN, ALDH9A1,
CCND1, TAF11, TAF10, F5, F8, HS2ST1, DYNLRB2, DYNLRB1, ABR, PKHD1, CSK, CNOT11, CNOT10, CLOCK, MAPK7, REP15, UNC119, ABHD14B, TAMM41, KAT6A, MAGI2, NGEF, BST2, CARM1, SERPING1,
OCLN, TCP10L2, SERAC1, THBS4, THBS1, MYL10, GRAP, GOLM1, DOK2, RAB3C, RAB3B, RANGRF, HSPA2, HSPA6, HSPA4, PPP2R2A, PPP2R2B, GC, TAFAZZIN, PELI1, PELI3, PELI2, BDKRB1, BDKRB2, RDH5,
RPN2, CYP4F8, CYP4F3, SAG, TMEM43, NDC80, GCG, GCK, PROZ, PROC, NUTF2, VASP, CYP51A1, KIF5A, IARS2, USP48, GGTA1P, TPRG1L, VDAC2, VDAC1, UGT1A10, ACSL6, TRIM39, TRIM32, TPP2,
ATCAY, ZMYM2, COL3A1, RGMA, DHFR, LPIN2, LPIN3, LPIN1, NUP37, PLCZ1, CNIH4, ADD1, FMOD, LSM3, STX10, STX18, ESCO2, GOT1, IKBIP, BCAN, TMLHE, BMP10, RHCG, SEMA4C, SEMA4F,
ACTA2, PDS5A, PDS5B, KCNQ1, OTUD5, SPCS2, SPCS3, ACER1, MGAT4A, MGAT4C, MGAT4B, RSU1, SPRY2, SPRY1, PLEKHA3, SEC62, PIP5K1C, PIP5K1B, PIP5K1A, COL24A1, SUGT1, ZC3HAV1, STUB1, CAPN3, CAPN2,
CAPN1, HBG2, TKFC, C1GALT1, FKBP4, FKBP6, FKBP2, FKBP9, AK5, PANK1, GPX2, GPX8, PARVA, OPRM1, YAP1, TUBGCP2, MCFD2, ST6GALNAC4, ST6GALNAC2, AVPR1B, AVPR1A, HPS5, HPS3, NCKIPSD, YIPF1,
YIPF3, YIPF2, YIPF4, YIPF6, EIF4H, EIF4B, PI4KA, KY, USP4, USP5, BGN, PSPH, FAM13B, FAM13A, OTOF, DDC, DARS2, APH1B, STAT3, STAT2, STAT1, PLG, PDE4B, PDE4C, PDE4D,
MTR, ALDOC, ALDOB, MAP3K14, TMOD1, FZR1, HBG1, CPS1, BET1L, BTBD3, VCAN, SELE, CHST8, BCL2A1, SEZ6L, ERGIC3, TRAPPC6A, TRAPPC6B, RPL36AL, GALNTL5, GALNTL6, TDH, GCNT7, GCNT2P1, SEC61A2,
DDIT4, GOLGA8H, GOLGA8A, GOLGA8B, PTPMT1, GGA3, MTCH2, SYT5, SORBS1, FKBP15, UBE2J1, FKBP10, FKBP11, GHITM, ACSS3, RNF170, C14orf119, ADAM15, RPL13AP3, NLGN3, SPATA16, SPATA19, SLA, MAP1LC3B2, SLC25A35,
SLC25A34, SLC25A37, SLC25A36, SLC25A30, SLC25A33, SLC25A39, SLC25A38, POMT2, STOM, NPLOC4, MYO19, MYLK2, MYLK3, TRIM3, USP17L3, MRPS2, AKR7A2, MARCHF11, PLCD4, HSD11B2, YBX3, CHIC1, SCN1A, PGR, SNHG29,
HIGD2A, MESD, MTX1, UBA6, UBA5, UBA2, UBA3, SCD5, ACOT13, TP63, CYP4X1, KLC2, CHCHD7, CHCHD5, KIFC3, KIFC1, PLD3, ST20, ACSBG1, KBTBD8, EPHA8, TAPBPL, GFM2, RPS4Y2, CEL,
CLYBL, DNLZ, PEX5L, LRP5, CALR3, SVOP, GATD3, AFG2A, TRAPPC9, TRAPPC8, TRAPPC1, TRAPPC3, TRAPPC2, TRAPPC5, MAIP1, ECRG4, ILDR2, SPRED2, DIPK1C, DIPK1B, MRPL14, MRPL16, MRPL17, MRPL19, RNF122,
SIAH3, DENND1C, DENND1B, UBE2J2, MTUS1, OCIAD2, OCIAD1, SH3GLB1, TEKT3, NIT1, CARS2, MCCD1, TMEM130, TMEM138, HCLS1, COQ5, URAD, AUP1, RABAC1, SERP2, ST6GAL2, GDF5-AS1, VARS2, DRD1, TTC9B,
ENTPD7, SEL1L, FIBIN, BCLAF3, SNX30, SNX32, IRGM, HSD17B6, PEBP4, DNAJC15, BCL2L2, PRAF2, NPHS2, TMED6, TMED4, BAIAP2L2, HKDC1, CYP4F22, MTIF3, YRDC, SERINC5, SERINC1, SDF2L1, TMEM208, ELAPOR1,
DVL3, URI1, UGT2B17, UGT2B10, UGT2B11, JSRP1, PRKD2, JAKMIP3, JAKMIP2, UGT2B15, DNAJC14, NUP210, HOGA1, NOX4, GLOD4, EVA1A, ETNPPL, RESP18, POM121, SYNE3, TNF, LETM2, C2orf15, PLBD2, TRAPPC11,
TRAPPC10, CMC1, ZFAND2B, ACSF2, GHDC, BFAR, CNPY2, SYPL1, SYPL2, IBA57, TARS2, DNAJB14, HHAT, RBFA, RSAD1, PLSCR3, KCNK2, TMEM132A, GLYATL2, BIN1, RND2, CCDC154, RINL, GAL3ST3, GAL3ST2,
GAL3ST4, TMEM109, TMCC1, DUSP21, SLC25A53, SLC25A52, SLC25A51, LETMD1, HS3ST4, BLID, HTR2A, DMAC2L, DOC2A, TM9SF1, RASGEF1B, CLK3, MTO1, CIDEA, GOLT1A, LMF2, SNN, PISD, ARL14, DHRS7B, ANKRD13B,
ACSM5, ACSM4, ACSM6, TWF1, TWF2, FZD8, FZD9, SLC27A3, MMD, PIP4P2, PIP4P1, SUN2, ERP27, NSG2, CIMAP3, SCN3B, SCPEP1, MGAT5B, FADS3, PAPPA, USP17L1, USP17L7, USP17L5, USP17L4, USP17L8,
FITM1, WBP2NL, CERCAM, NAE1, PUS1, TRAPPC2L, CBFA2T3, JUP, CYP4Z1, CTNND1, MOXD1, AP4E1, SEZ6L2, TMX4, TMX3, XYLT2, SLC8A1, GALNT16, GALNT18, PPL, PRXL2B, TOMM40L, REEP3, FTMT, TRAM1L1,
SZT2, SAR1A, RPS6KL1, MFN1, PTPN5, LRIG3, A1CF, AHSA1, CHCHD2P9, SAE1, NSG1, CPTP, PGM1, PGM2, PGM3, ALG11, SHISA3, SAYSD1, UCHL1, SIAE, GET1, EI24, IFT52, IFT57, DDAH2,
CRELD2, SLC49A4, NSFL1C, SLC25A23, SLC25A28, SLC25A29, POGLUT3, SNX19, MICU3, PGM2L1, NPC1L1, RDH16, ABRA, TSSK1B, SEC16B, GPRC5B, RCN3, RASGRF1, GALNT17, HIGD1A, TRAF7, METTL17, OSBPL11, TMEM167B, TMEM167A,
PROM2, RNASE2, ACRBP, CAMK1G, TXNDC11, SERHL2, DHX32, HACD3, HACD2, HACD4, ATAD3B, MRRF, RASIP1, SH3GL1, SH3GL3, CYP4A22, ECHDC2, SPAG8, MTHFD2L, STEAP1, P4HTM, ABCA5, TSNAX, MRM2, NCEH1,
TSNARE1, SPACA4, RETREG1, PRELID2, NRXN1, MRPL24, MRPL21, NPTX1, DGLUCY, MYO1E, MYO1D, DENND6B, RPL37AP8, MTX3, BMP1, CHDH, MPG, ACOT12, DIO1, DIO3, MMP23B, B3GNT9, CSKMT, MANEAL, SLC44A1,
CBY2, TMEM129, SLC35B1, TMEM35A, NUDT19, PHYKPL, JKAMP, PRORP, ATP8B3, RTN4IP1, SYNDIG1L, BCHE, MOGAT3, MOGAT1, RAB2B, ACTL7A, ERMARD, UBA7, SHISA5, SHISA2, CANT1, TMEM74, PLPP3, B3GLCT, B3GALT2,
GUCY2C, ECHDC3, GSG1, RGL4, TRPV4, LIPT2, BRINP3, ARL17B, ARL17A, SLC39A1, RPL39P5, COA4, COA7, KCNRG, VAMP5, PLEKHB2, GIMAP8, GIMAP5, GIMAP1, SNTB2, WASF1, SFXN4, RPE65, SNX7, GUF1,
MRM1, CCZ1B, KSR1, TCL1A, NUDT8, MEF2C, EPHX1, CACNA1C, CACNA1D, PJA2, KCNJ4, SCAPER, GPR137B, ERMP1, ATPAF2, ATPAF1, TMEM174, CPT1C, TPST1, SLC25A40, SLC25A41, SLC25A43, SLC25A44, SLC25A45, SLC25A46,
SLC25A47, SLC25A48, NRAS, P4HA3, MRPL54, MRPL50, MRPL53, DDN, ERN2, SEC23B, NDST3, NDST4, AP4S1, ATG9B, UGT1A5, PDIA2, C3orf52, PRMT8, PRMT3, PRMT1, PRMT6, VEZT, MLXIP, PPARG, N4BP3,
FUCA2, TEPSIN, GNL1, EXOG, COBL, COQ8B, COQ8A, OGDHL, COQ10B, COQ10A, QTRT1, SLC26A6, POM121C, LRRC8D, SCGN, TP73, UHMK1, ADAMTS9, JTB, DOP1B, APOOL, AGTRAP, NFE2L1, MIMS1, SDHAF3,
PRTFDC1, GGNBP1, GGNBP2, RPL22L1, FA2H, IL4I1, UPK3A, FOLR1, CAMKV, VMA22, RETSAT, TMEM14C, TMEM147, CISD3, SRL, TIMCC, NTRK2, ATG2B, PDILT, SEC61G, CARS1, SLC22A17, SCARA3, CES3, RAET1G,
BCAP29, DIPK1A, TMEM59L, ISCA1, ISCA2, ZDHHC16, ATP13A1, CD300LG, ATP6AP1, ACOT9, LRBA, PPP2R5A, EPM2AIP1, LYRM7, PTGFRN, IFT20, RC3H1, TFPI, GK3, SNX22, SNX20, SNX21, SNX24, SNX25, TRIT1,
NAGPA, KIT, SLC25A18, HPRT1, ISOC2, ISOC1, RHOBTB3, ARF5, MFSD2A, DRC4, C11orf24, ANXA13, MRPL4, MRPL2, CBLN3, LRRC8C, ENOSF1, PTP4A3, HEMK1, ULBP1, POLR2D, POLR2G, TMCO1, LRIT3, GOLGA7B,
NAAA, DNASE2B, STXBP5, CCZ1, HAP1, SGSM1, RABEP2, OXR1, PARS2, TLR1, TLR6, AWAT1, LCTL, MSRB2, HACD1, MTFMT, RPS10P5, MRS2, PDE12, CFAP45, CREB3L3, CREB3L1, CREB3L4, DUS2, RNF24,
STK25, DNMBP, GABARAPL3, CLSTN1, CCR2, CYP4V2, PABPC5, CYB5B, ZMPSTE24, MRPL38, NLN, SELENON, CAPN8, HSDL1, EOGT, STARD7, NCLN, ARMC10, RPS26P11, PACSIN1, PNPLA7, PNPLA6, VCPIP1, GRIPAP1, ANKRD13D,
ANKRD13A, TXNRD3, RPL7L1, CDKL5, XXYLT1, SYT12, LARGE2, MRPS30, DYSF, RPS27L, C15orf62, SH3BP4, SH3BP5, ST6GALNAC6, BCO2, UGT2B7, UGT2B4, DSTN, SYNPR, SRPK1, UXS1, SLC48A1, ASB9, PRELID3B, PRELID3A,
KIF5B, ATG7, TRIM31, RGMB, TMEM126B, CNIH1, CNIH2, PKD2L1, STX11, MOSPD1, DPP7, STMN4, STMN3, GBGT1, TMEM106C, AHNAK2, UBXN2B, GPR37, GK2, AHCYL1, A4GNT, GRAMD4, TRAPPC3L, POMGNT1, FKBP5,
FKBP7, FKBP3, FKBPL, PRRC1, ST6GALNAC3, ST6GALNAC1, YIPF7, FMO6P, COA8, ARC, ACAP1, SELENOM, SLC7A14, ITGA1, ITGA2, ITGA3, CADPS2, UPK2, PTPN12, DDIT3, GOLGA8J, GOLGA8G, GOLGA8F, DAG1, CRIPTO,
VPS13A, TMEM160, SNAP91, MACROD1, ZPBP, SYT8, SYT9, SYT7, PATL2, ENO4, PLA2G5, UNC50, MAP1A, MAP1B, PACRG, PCSK4, SAMSN1, ASTN2, GJB6, IL24, OR2C1, BCL9, SPRYD4, HDDC2, CRABP1,
ABLIM2, KYAT3, INSL3, KLHL17, CRCP, TUBA1C, TUBA1B, PGPEP1, EEF1A2, ZFHX3, TRIM9, SKIL, GCGR, PAM, YBEY, FMR1, RGS4, RGS7, PLCD3, PLCD1, BCL2L15, CHIC2, GNE, GOLGA8DP, SYNGR2,
FXR1, XIRP2, NTN3, B4GALNT4, B4GALNT2, B4GALNT3, SPHKAP, PLA2G12A, PLPBP, ETFRF1, OSGEPL1, RFNG, SCNN1A, PPIF, AQP11, GFM1, SPEF2, HERC2, C6orf136, UTS2R, LRRC10, MTCP1, RELB, NTF3, SLC31A1,
SLC31A2, GTF2A1L, KLK13, SNCG, RNF128, PATE4, P2RX3, RMDN2, RMDN1, CALB1, ZCCHC17, ANKS4B, ALS2CL, DSP, CAPZA3, CERK, NFATC4, EFHD1, MS4A2, VWA8, KCNN2, NIT2, RASGRP3, LRRN3, COX7B2,
P2RY13, DAB1, CRHR2, NIF3L1, DRD4, DRD2, DRD3, TBXA2R, TMSB4Y, TRIM59, KRTCAP2, ALDH3B1, KDF1, FASTK, BECN1, CDH13, CREG2, PLAAT1, CKAP2, NPHS1, PLGRKT, PTRH1, CTBP1, EPS15L1, FAM20A,
NAXD, SERINC3, KXD1, DCAF5, KRAS, ERMAP, GOLGA6D, GOLGA6C, GOLGA6B, GOLGA6A, TMEM65, TMEM64, REST, RARA, DNAJC11, UBE3A, TBC1D15, ASTN1, DLL1, KNCN, AQP5, ADORA1, ADORA3, FHL2, FHL3,
GLRX3, CACNA2D1, MPV17L2, STK16, HDAC4, HDHD5, EXTL1, SYNC, AP4B1, NXNL1, SYN2, STON2, RGS13, PLAT, RAB40C, HAMP, IGFBP2, PKD1, KCNK9, KCNK1, SEMG1, SEMG2, GLYATL3, GLYATL1, MYOD1,
FNDC1, ACOXL, NANS, MARCKS, NPPA, KRT8, DACT2, MIX23, PREPL, FBXO32, RNF19B, HGFAC, TRMT2B, ZP1, TTYH1, CLPB, SLC40A1, DOC2B, ALDH1L1, SPATA32, ELN, HSPB7, IREB2, MRM3, SCGB1A1,
RIOX2, PDCD11, DHRS7C, SYCN, ACSM3, EIF4ENIF1, DNAJC27, MYL12A, ABHD6, DYNLT4, GOLGA8EP, RAPGEF4, TBC1D21, ANKRD33, SUN1, CACFD1, TIMP4, NRBP1, PRR5L, EPDR1, ARMCX3, PAFAH1B3, PAFAH1B2, STARD10, JUN,
MAN2B2, FSTL3, AKR1A1, OXNAD1, KCNJ11, EXOC6B, CLCA1, COMTD1, SLC8A3, ZBED8, PORCN, LAT2, REEP6, ARL6IP1, DUOXA1, DUOXA2, DCAKD, MFNG, SLC34A1, PIF1, SYS1, ADRA1A, SDSL, GRIK5, PPP1R3D,
PPP1R3B, CASK, MMEL1, SSX2, ANGPTL6, PLA2G1B, EGLN2, RP9, MYOZ3, GGN, GTPBP10, DDAH1, RANBP10, MKS1, RPUSD4, PSTPIP2, NEFH, PPP5C, PRDX4, RDH13, KAT2B, ALDH1A2, EYA2, FXYD3, MAF1,
TMEM184A, SOST, TPO, CDKAL1, MAP3K2, PRSS23, ST8SIA5, ST8SIA1, SECISBP2, SLC27A1, FGF7, FGF4, FGF3, DGKI, DGKA, EXOC2, EXOC6, EXOC4, EXOC8, BOLA1, BSPRY, POFUT4, MANF, GMPPB, MPP1,
FNDC3B, CCDC136, SPACA1, STK31, MAP2K5, SYNGR1, GRN, ATP1A2, ITGB1BP2, CPLX3, UXT, UTRN, RNF133, TSHZ3, MYO1F, SLC39A12, CAP1, GRPEL2, ADH5, REPIN1, GRIN2B, GRIN2A, SBF2, PSTK, CDK16,
OXT, NDUFAF8, HBM, NAPB, IGFBP6, TUSC2, PHEX, NUDT13, STX2, LGI3, DRG2, NECAP1, GTPBP8, CX3CR1, PFDN1, PFDN5, PHYHIPL, CRIP2, TTPA, ASPSCR1, GOLGA2P5, UQCC5, CIT, TSSK2, MTA1,
HEPH, PAM16, SPP1, RAB24, ZPBP2, COX16, COX17, FBXW7, TGFBR1, TUB, CCT6B, PERP, PER2, SLC3A1, CACNB1, GNAT3, CTTNBP2, B3GALT1, SENP2, SFTPB, SFTPC, KATNA1, NFKBIL1, RAPSN, LFNG,
CA5BP1, TNFAIP2, UNC45B, SLC39A6, OOEP, MIDN, SFXN5, SFXN2, SFXN1, OLFM3, APEX2, DENND5A, ARMC1, CHGB, NT5DC3, PPTC7, PRL, PLCH1, NUDT2, SLC16A1, BGLAP, PQBP1, ZNF106, KCNJ2, KCNJ8,
CMYA5, FFAR4, SS18, LUC7L2, NME3, EPB42, MCM7, CABS1, NRAP, UMOD, MRPL57, TRIQK, IQCE, WDTC1, EEFSEC, AMBRA1, SPESP1, LAMC2, PDRG1, SYNPO2L, TOMM20L, RUNDC3A, IPCEF1, SOX10, TNK1,
LYST, TPBG, NAXE, TMTC1, GAL, PON2, RIDA, HOMER1, HOMER3, RCBTB2, PPP1R9A, PPARGC1A, PPARGC1B, HTR5A, IL22RA2, ANKRD23, TRIM36, ADO, SEZ6, N4BP2, SEPTIN14, VANGL2, ADCK5, ADCK2, ADCK1,
NPPC, TRMT61A, TRH, SCG2, MAP9, ADAMTS1, KEAP1, MED28, SEPTIN8, SEPTIN7, SEPTIN6, SEPTIN1, SEPTIN3, SEPTIN2, FGF22, MPST, ST13, MUTYH, CYB5R2, TGFBR3, CD93, SDHAF4, AGTR2, ABCC9, DNM1,
CRYAB, MICOS13, CFL1, EDA, XPNPEP1, LYRM2, LYRM1, MIR1273D, FABP9, HDHD3, CRY1, CRYM, AKAP4, AKAP3, AKAP8, DNAJC4, MECP2, PMPCB, PPP1R15B, IZUMO1, LIPF, GABRB2, LCMT1, CAPN11, GNAI2,
POMK, RNASEH1, TLE6, MLPH, ZBTB16, TEX101, BIK, TNFRSF1B, FOSL1, CCNG1, NIPA2, NIPA1, JAGN1, HMCN1, CLIP2, CD46, PSAPL1, ANXA10, CATSPER4, CATSPER3, CIAPIN1, NR1I3, UQCC1, VBP1, ITFG2,
MIB2, NPNT, PRSS12, LACTB2, PLEKHA5, RPH3AL, LMF1, SH3TC2, SLAMF1, TRMT5, HEBP1, SLC12A3, GKN1, EXOC3L4, EXOC3L2, TATDN3, ATP2B2, PTPRN2, GLIPR1L1, FMC1, PPM1E, SEPTIN11, SRPX, ABHD11, LAP3,
COXFA4L3, OXLD1, RAI14, PHTF1, TMEM119, SLC35A4, SLC35A5, MPDZ, STON1, STON1-GTF2A1L, PCSK1N, TIMM23B, CCDC47, RNF180, CST3, SYT10, SYT17, NDN, HSH2D, AFG1L, ABCA8, ABCA9, ARAF, SAMD9L, AATF,
LMTK1, KCND3, MAP6D1, SCAMP3, RASD1, RAB3D, TMEM190, SHROOM2, SHROOM4, DMAC2, PAPOLB, LYPLAL1, GOLGA8CP, IFNGR1, ACYP2, SMPX, DNAJC30, NEURL2, DECR2, TFF3, SLC1A6, SSX2B, IQUB, ADD3, STMN1,
UBXN2A, EMID1, TRPC1, TRPC7, CADM1, SEPTIN10, LAT, BEND5, ST6GALNAC5, CAVIN4, UCMA, RRS1, SND1, USP2, NIN, OTOG, TMOD4, TMOD3, CD2AP, SLC7A11, ODAD1, DNAH17, DNAH1, DNAH7, DNAH8,
DNAH2, DNAH3, DNALI1, DNAI2, RSPH4A, IFT43, WDR19, TTC21B, CABP7, IFT122, LGR5, CALN1, IFT140, WDR35, PLEKHA8, MMP24, LGR6, IFT81, IFT70A, IFT70B, IFT46, CIMAP1A, ODF1, ODF4, IFT38,
IFT54, DNAH6, FLACC1, IFT80, IFT172, TXNDC2, IFT27, DLGAP2, RBFOX1, GSAP, CCDC39, CBY1, ODAD2, DNAAF1, DRC1, IFT56, SPEF1, EFHC1, ARPC4, KIF17, NEFM, SPAG6, TTLL8, INA, POSTN,
TGFBI, IFT25, RP1L1, SPAG16, IFT22, WDPCP, RSPH9, ARFGEF3, MON2, DNAAF19, RPGRIP1, PRPH, TULP3, RP1, MNS1, BBS7

Gene set: cytoplasmic part
Any constituent part of the cytoplasm, all of the contents of a cell excluding the plasma membrane and nucleus, but including other subcellular structures. (Gene Ontology, GO_0044444)
